# oxidoreductase activity, acting on metal ions, NAD or NADP as acceptor

Organism: Mus musculus
Source: Gene Ontology annotations
Aspect: molecular function
Evidence codes: IDA direct assay; ISO sequence orthology; ISS sequence or structural similarity

Catalysis of an oxidation-reduction in which the metal ion is reduced and NAD+ or NADP+ acts as an electron acceptor.

Genes annotated directly (1):
- Mtrr (5-methyltetrahydrofolate-homocysteine methyltransferase reductase): enables, ISS; ISO

Shown not to apply (1):
- Steap1 (six transmembrane epithelial antigen of the prostate 1): enables, IDA PMID:16609065

Further genes annotated to more specific terms (4):
- Mmachc (methylmalonic aciduria cblC type, with homocystinuria)
- Steap2 (six transmembrane epithelial antigen of prostate 2)
- Steap3 (STEAP family member 3)
- Steap4 (STEAP family member 4)

Identifier: GO:0016723
Parent terms: is a oxidoreductase activity, acting on metal ions
Child terms with annotated genes: cupric reductase (NADH) activity (3); [methionine synthase] reductase (NADPH) activity (1); cyanocobalamin reductase (cyanide-eliminating) (NADP+) activity (1); ferric iron reductase activity (3)
